Gene list: depression
Species: Homo sapiens
Database: Harmonizome dataset GWASdb SNP-Phenotype Associations
Description: A condition characterized by pervasive dysphoric mood, loss of interests, and inability to experience pleasure. (Human Phenotype Ontology, HP_0000716)
Link: http://jjwanglab.org/gwasdb/gwasdb2/gwasdb2/go_trait/HP:0000716
Set type: phenotype
Association: gene-phenotype associations by manual GWAS curation
Measurement: genetic association by data aggregation from genome-wide association and other genetic association studies

Genes (2465):
MYRF, FADS1, HECTD4, ITIH3, CDKN2B-AS1, UST, BICC1, PBRM1, MYO10, COL26A1, NEK4, GLT8D1, SYNE1, PCLO, GNL3, SPCS1, CACNA1C, ITIH1, FADS2, ARFGEF3, RPRD2, LOC643542, WDFY4, CSGALNACT1, ITGA11,
REV1, ENOX1, AGBL1, EIF5B, AOX2P, SACM1L, RORA, TXNDC9, ANKRD27, ATP6V1B2, SPARC, GFRA1, SP4, SLC9A9, GRM7, GNAI3, GMPR, RTN1, RBFOX1, ELOVL2, FHIT, WDR54, TOP6BL, RGL1, PLEK2,
NFKBIL1, LOC100287329, GRIK2, SETBP1, ATRNL1, DMD, CUX1, LOC401324, OXTR, TMEM245, SHC4, ZNF804A, MACROD2, LMBR1L, MTMR6, HRH4, AUTS2, BPIFB6, RAB3IL1, CSMD1, IL11, EIF3F, PIEZO2, SLC27A1, DCDC2,
CCBE1, EGFLAM, CRTC3, ZDHHC14, MKLN1, GPHN, MAGI2, IFRD1, KIF26B, SEL1L2, OPA3, ACSS3, DMRT1, KCNH5, FAF1, COL22A1, MIR137HG, SLC4A4, CDH13, MUC22, RSU1, ZCCHC14, DVL3, LINC00578, ABCB4,
GRM8, MAP7, CDH8, SLC35D4, LINC00240, SACS, PARP15, ATXN7L2, PKNOX1, TVP23C, ASIC2, ADCY3, SLC7A10, HDAC9, LY86, PRKCE, NXPH1, PRR11, EDARADD, SLC25A21, WDR7, AK8, SHLD1, KCTD2, MICU3,
TRPS1, CRLF1, ETV5, LY6G6D, RYR3, TNS3, USH2A, MYRIP, FAM110C, NOL4, ESRRG, NEBL, EXOC6, DOCK2, RSPO3, DDX50, PROM1, PDE1C, UNC13C, CAMTA1, C3orf70, DSCAM, KIAA1217, PRKAG1, CNTN5,
ANKDD1B, RGS17, GDA, WIPF1, FSTL5, DDN, ADRA1A, JPH3, MTRF1L, CCR9, ST3GAL1, NAV2, POC5, TMEM132D, DLG2, SYCE1, RYR2, ANO6, DIP2C, CNTNAP2, ANPEP, ZFHX3, ZFPM2, KLHL29, PDE11A,
OTUB1, CCDC6, SDK1, MPO, ITIH4, UGT2A1, FRMD4A, QSOX1, CACNB2, PTPRR, BAALC, DLGAP1, PLEKHA7, SLC13A3, DDX21, CYP39A1, GOPC, TMEM108, CACNA1S, COX8A, INIP, SLIT2, EXOC4, LINC00687, RUNX1,
TC2N, KCNQ3, ZNF664-RFLNA, ATP6V1G2-DDX39B, ATP6V1G2, C8A, CHST11, SERPINB13, ECE1, PRKN, CDH4, TEX35, EPB41L4B, STAB1, HERPUD2, PPFIA2, UGT2B4, PRRC2A, CARD18, GRID2, PDE3A, MROH2B, ADAMTSL1, ALK, NAA40,
IGSF21, FTO, MACROD1, CLLU1, SHROOM3, LMAN2L, ANKS1A, MC1R, ITPR2, STX8, TTC7A, RFTN1, FRAS1, VAV1, LPP, WWC1, LOC100505920, PDXDC1, FRRS1L, ZNF626, MLIP, VPS54, TNFAIP8, MAD1L1, CMTM6,
TPO, ADAMTS15, SERPINB4, RASA3, NR5A2, NGF, ERO1B, KIFBP, VAV3, LATS2, WDR4, IRAG1, MARK2, TENM4, ANKFN1, DCLK1, GRB14, LINC01621, ZCCHC7, BCL2A1, NPAS3, HTR7, LPO, WWC2, NEFM,
DOCK6, HOMER1, CRYL1, LINC02694, NBAS, SNX13, SH2B2, CACNA1D, LOC283194, ITPR1, CATSPERB, ZNF333, ELP1, HS6ST3, SLC6A1, TBXAS1, N4BP2, IFT122, MICU2, HK1, CMYA5, ABTB3, MAPK4, CAMK2D, NLGN4X,
PDK4, MEGF11, FAM222A, WDFY3-AS2, RELN, ASTN2, PPA2, APP, PDZD2, SAMD7, SCD, EIF4E3, DUOX1, CHD3, PDE4C, PEX5L, CLIP4, FHOD1, TXNRD3, HS3ST4, TBK1, KCNIP4, PTK2B, PLEKHD1, CDH23,
APBB2, BMP5, SLC39A9, RIMBP2, SNX30, ESRRB, GSTZ1, DGKH, MCCD1, CYP19A1, MYH16, GZMK, REEP1, CADPS, MOB3B, MAST4, LARGE1, PTCHD1, KIRREL3, ADAMTSL3, SUN5, C3, BANF2, CYP2E1, NCAN,
CNNM2, TRHR, GALNT14, PRICKLE1, KANK1, MARCHF10, TIAM1, TRANK1, CDC20B, CWF19L1, TLX1NB, YIPF7, SEMA3D, GABRR3, COL24A1, GPR158, SV2B, NTRK3, ZC3H6, COL13A1, ADAM19, DCBLD1, TCTN3, TVP23A, GLI2,
GPRIN3, XKR4, NKAIN2, VGLL4, MAPK10, KCND3, ADAMTS17, UGT2A3, SYN3, CDK14, C1S, CRLS1, TIAM2, CTNNA3, FBP1, ALDH18A1, PSMB9, MROH2A, TARBP1, PSAT1, FIG4, SEMA5A, CCNJL, SASH1, KLF7,
GUCY2GP, KCNJ6, HIVEP3, PRKG1, DNAH5, NLRP5, BABAM2, IQCN, NAT1, KCNH1, SCD5, ATP5PD, GIGYF1, HHAT, PDE10A, LRFN5, PTPRD, NRIP1, ACSL1, KIAA0040, ADCY9, EIF2S1, SNX4, RERG, SSBP3,
ANO4, NIBAN1, SDCCAG8, FOXP1, MGAT5B, CDH12, SIRT3, PDE7B, WWOX, RALGPS1, LSAMP, CCSER1, ABI3BP, CDO1, CFAP92, XDH, MRAP2, GPC6, PCDHGA2, CLEC4M, LHFPL3, PREX2, EPB41L3, EIF2B5, UOX,
SLIT3, GATA2, DAB1, LOXL2, WASL, LOC646736, KIF26A, PC, OPCML, SLC35E1, SMOC2, TTYH2, KCNMA1, PACRG, RGS7, EEA1, LONRF1, PTPRM, CGGBP1, RIPK2, FRMPD1, CCDC85A, PCP4, IGFN1, CNIH3,
CTR9, ABR, CNTNAP5, CHST3, GRIN2A, ATP11A, BBS4, SATB2, IARS2, MBP, ZFAT, ATP8B4, CELF4, SMARCD2, TMEM131L, RBFOX3, CHL1, LHPP, OR51B5, NFIA, ENTPD6, SGPP2, ENPP6, SLC37A1, TENM2,
BAZ1A, EYA1, FLJ40288, COL11A1, OR8A1, FASTKD2, CETP, MIPOL1, PARD3B, TEAD1, ZKSCAN4, ENTREP2, OSBPL11, FAM163A, TMEM273, POU6F2, LPCAT1, TNFSF11, PROX1-AS1, CD109, KIF13A, HLA-DQA1, SORCS1, CDHR3, CMIP,
ANKS6, TFB1M, POLR1H, CLYBL, PURG, SLC35F4, PLA2R1, TCN2, GSDMC, SLFN13, WASF3, PPEF2, CTNNAL1, DNAH17, PRSS16, RHO, PTPRT, SYNPO2, TRIM2, GALNTL6, SHISA6, DNER, GRID1, NADK2, ZNF532,
PALB2, BFSP2, SLC5A1, TSNARE1, LGSN, SYK, VPS13D, OR52B6, THAP8, COL23A1, H1-8, EFCC1, SERPINB11, FHOD3, LAMA2, CYP3A43, DPYSL3, SRGAP3, ZNF282, CDK10, PDSS2, NRXN3, ADCY10, ATXN1, ITGA2,
DLGAP3, SORBS2, SLC35F3, THRB, PDGFC, VAV2, ITGB6, TTC21B, MTUS1, ZNF85, SHISA9, LIMCH1, NIPAL3, GLT1D1, MPV17L2, ARNT2, GABRB1, RAP1B, DFFB, AS3MT, OR9Q1, LINC00619, GMDS, ARL15, MOXD1,
CD226, SAXO2, CNDP2, ANK3, CORO2A, MAP2K4, GAP43, GNAQ, QTMAN, LGR6, ANKRD11, AGAP11, CPSF2, KCNE1, GLIS3, CAMK1D, NT5C2, FBLN5, PGAP2, DENND5B, LOC100506944, COL4A1, RTCA, PCBP3, PPM1F,
CRYBG1, DYSF, AP1G2, PPP2R2B, TMEM106C, NFIB, SLC24A2, MRM2, DHX33, SCAMP1, BACH2, DERL2, MYT1, BTN3A2, EPHX2, BECN1, CPT1A, PLEKHG3, MASP1, BTN2A2, INTS7, FBLN1, MYO5B, GUCY1A2, PHF7,
EXTL2, LOC285819, ERG, MINDY3, SYNE3, ROBO2, FAM114A1, RASIP1, CCDC82, SH3GL2, DENND2B, BTN2A1, PRRC2B, SLC25A46, AFG2A, GNA14, ZSCAN12, SLC6A6, BCR, DPH5, AGBL4, SLC5A8, MIS12, CERS6, STK33,
IZUMO1, EXT1, PTPRK, ZNF618, FUT2, SRBD1, ADAM12, SUZ12P1, AGAP1, CHRNA4, FAM135B, RASGRP1, LHFPL2, TGFA, MYO3B, SRRM4, UBE2D4, FBXO30, OTX2-AS1, TM9SF2, WDR72, PRR15L, GHR, FGF14, RBM33,
EPHB6, IKZF2, SP2, SLC39A11, NALF1, PNKD, CALN1, PID1, LOC100507195, DOP1A, PIGF, PLVAP, KLF12, SLC25A17, CRLF3, TRHDE, ST3GAL3, RAI14, KCND2, VDAC1, ALDOA, FOXN3, MBD4, TMED7, PTPRF,
SKAP1, GMEB2, NRF1, A2ML1, MSANTD1, DLST, MSI2, ABLIM1, ADAMTS16, PLD2, LOC100506207, ABCA8, MBNL2, EFCAB12, CADM2, CCDC81, TOX3, VWA8, OSBPL7, RAD51B, MYSM1, TLL2, CACNB4, NKAIN1, EGFR,
TEX10, GALNT17, MARCHF1, COL14A1, NREP, FAM184A, ZNF582, TMEM232, STIMATE-MUSTN1, LINC00507, MCTP1, PRSS35, KBTBD2, ZNF592, GABRG3, PDE6A, CBX1, SNX11, NFE2L1, ADARB2, MUSTN1, SLIT1, HULC, SH3PXD2A, ST6GALNAC3,
CGNL1, GRIA1, NEURL1, TUBGCP3, SAMM50, FRMD4B, SCFD2, NAA16, KIF16B, UBR5, OSBPL10, PKP4, DPY19L3, ANKS1B, DPEP1, DHDH, LAMA3, KCNIP1, EPC1, MYO18B, SEC11A, EFCAB6, CACNA1A, COPZ2, NTM,
MSRA, RIMS3, IL2RB, DDHD1, PCCA, SFMBT1, KC6, CARD11, CD44, TNFRSF21, OR6C74, NPR3, STOX1, CTSC, HOXD3, MUCL3, TCF4, CTBP2, SRSF11, VPS25, SPTLC1, COLEC12, TRPC4AP, ZNF71, CD300LB,
TG, DTNA, BEAN1, SH3GLB1, JAK2, FYCO1, IMMP2L, ZNF214, RXRG, ZNF385B, RBMS3, KCNAB1, KLHL32, YWHAE, ABCA6, CRYGA, MAVS, USP34, ZNF521, CPLX1, N4BP2L2, STAU2, ARID1B, PRKCH, MYO3A,
DHX37, VANGL1, PLIN1, NTF3, TRIM26, NEK7, STEAP3, SACK1E, ZBBX, MYH7B, USP10, PPP4R1, MAML2, RPTOR, VCAM1, CPSF6, PHF8, HIVEP2, PTN, RAD54L2, MGAT4A, SYT1, PRKAA1, C5orf15, NELL1,
MAPRE2, CCAR1, RND2, TTBK2, DEF8, NALCN, RERE, DOK5, SNTG2, DNM3, BRCA2, FRMD6, PTPRO, KIF1A, MAGI1, FNDC3B, AMPD3, ARHGAP44, NCALD, RGS22, SYNDIG1, LOC100507564, RAB3GAP1, PFKFB4, BRCA1,
JCAD, BRD2, PALS2, TSPAN8, NBR1, RREB1, SLC36A1, OPRM1, HABP2, ARHGEF26-AS1, MCM6, LRP1B, RNF24, B3GALT5, RBMS1, TRPM3, LAMP3, NCKAP5, NUMB, SYNRG, SLC35G1, NSMCE2, U2AF2, MAP3K19, SLC15A2,
PGCKA1, TBC1D21, LIPC, ADGRL2, EEFSEC, SNX29, PLA2G5, ZRANB3, NBR2, LRRC3C, MUSK, DIPK1A, DPY19L2P1, AFF2, MEGF9, RAPGEF5, ADAMTS19, TRAIP, EFNB2, CDAN1, SLC60A1, LDLRAD4, GATA5, FGFBP1, PLCB1,
HAGLR, ABCD2, PSD3, LRRTM4, PCSK6, PDE4D, DISC1, ETV6, PGPEP1, CTSF, BPI, CAMKMT, CDC25B, TMEM132C, CACNB3, KCNMB2, TLE4, DMTF1, SAA2, GOLGA3, TMEM243, FAM151B, PDLIM3, ZNF490, HNRNPC,
KIF21B, RFX2, CMTM8, GRIK5, ATP8B3, SGO1, TDRD9, EFNA5, PRKAG2, DPP10, GPM6A, ZFYVE16, TMCC3, IFT88, GARNL3, NLRC5, PAQR5, ABCD1, FOXO6, CRACDL, VAT1L, SORBS1, CDKN1A, LINC00113, PTPRG,
RPL5, VPS13C, BRWD1, PRSS3, KIAA1549L, CACNA2D3, POLR1D, MYOM3, SMARCAD1, COL4A2, SEMA3A, MRTFA, NFIX, TMCC1, ATP8A2, CTSH, FSTL4, FHIP1B, RASSF4, ABCA1, FRMD3, BASP1-AS1, ZMIZ1, CACNA2D1, GRIK1,
SNORC, KAT2B, ADAMTS14, ENTREP1, TMEM63C, KMT2A, TTC39B, CELF5, ZZEF1, DLC1, ZNF385D, KIF5B, HECW2, CNTN6, RALBP1, TACC1, RGS6, MARCHF5, CRYBB1, C15orf32, COL28A1, SIAE, ERC2, ADAMTS6, SVEP1,
NCOA5, CREG1, FGD2, CNTN4, MCTP2, INPP4A, GARRE1, PRPF3, CTNND2, BCAS1, MCC, SNX8, TTL, RNPEPL1, CLEC17A, KDM4C, CAPN13, WDR37, EML6, SETD4, LINC02906, COMMD10, HDAC4, FAT4, HYCC1,
MYOM2, WSCD2, PTPRN2, TCF7L1, RGS5, SPACA6, ATL2, PTBP2, LINC00558, KCNS1, SNTB1, WHRN, CNTN1, LRRC7, VRK2, FANCL, TRDN, RIN3, SEZ6L, MYO16, SNAP91, WWC3, LOC100133207, NCAM2, FUT9,
BCAP31, MMP20, VIPR1, ITGBL1, CACNA2D4, CYFIP2, GABRG1, ZMAT4, SORCS2, LNX2, POU2F3, FBLN2, TRPC6, ADRA1B, ADGRL3, LINC03033, STK4, ANK2, RBM20, SBF2, NCR2, COL2A1, DENND1A, FOCAD, ANXA10,
BTRC, CENPO, TOX2, SPRED2, SLC28A3, PLCG2, STX18, ITPRIP, MYO5A, RADIL, TOM1L1, GAS7, TRAM2, CCDC148, PRKAB1, GRAP2, JAZF1, SEMA4A, DNAAF9, ARHGEF10, SFI1, SDC2, ARAP3, SEMA6A, PPM1H,
FRY, DLX6-AS1, MGMT, ATXN7, ZNF716, SLC67A2, TRPC7, DGKI, SPON1, ROR1, GABARAPL1, PEPD, AMPH, MYOF, CRIM1, SLC1A2, CLSPN, LDLRAD3, WRN, TMEM233, TCERG1L, SLC24A3, CUL5, ENTPD5, CCNH,
WBP2NL, VTI1A, SEPTIN3, SCARA5, PAQR8, IRF2, GABRR2, PDZD8, SATB1, GRM1, MIR100HG, PDE4B, DRAM2, KYNU, MYL2, ZC3H18, TMPRSS4, PRKCQ, FANK1, LOC100132330, SLC28A1, GRHL2, NID1, DNAH9, EPHB1,
COP1, TBC1D15, IMPG1, BTBD16, STMN4, ATP10A, LRRIQ1, MYL1, BTAF1, PRIM2, NAV3, NAGA, NOS1AP, ANKLE2, LOC100505853, SMAD5, OTC, SPATA8, THTPA, MPZL2, COL19A1, PABPC4L, KIF5A, PPFIBP2, FUT4,
PKIA, TBCD, MGAT5, SYNPR, ST18, EYA4, SGCZ, GUCY1B2, IGF1, RANBP3, MED26, BIVM, PCMTD2, ZGRF1, CARS2, SLC3A1, SCN8A, LRP8, DNM1L, LTAP1, UBAP2L, FER, NAALADL2, SLC12A8, PALLD,
NRG3, SPTBN1, CFAP299, TMEM268, ADNP2, PLA2G4C, STK32B, INSIG2, BCL11A, HNRNPLL, MGAM, FRMPD4, UNC80, PCIF1, GUCY1B1, FMNL2, CLMN, PTER, LOC100288974, IRAK2, ATP6V0A4, CDS2, TTLL6, HACD2, MPRIP,
ARHGAP22, ABHD16A, SORL1, LY75, DGKB, PPP2R2A, WIPI2, BIVM-ERCC5, PCOLCE2, MYH11, DCC, SCUBE1, TMEM51, ACTR3B, PCDH15, PIGT, TSPAN18, ZNF195, FAM13A, SLAIN1, KCNG4, KIAA1671, ADPGK, IGSF5, NSMCE1,
DDX60L, TRIM9, SLC14A2, FBXL17, APOOL, PIWIL4, LMNTD1, MAGEL2, DECR1, ABTB2, MAMDC2, GTF2A1, KDM5B, DSCAML1, MTR, RAPGEF4, PTPRU, PMFBP1, MAGOH, CTNNA2, SMYD3, ZFYVE28, ADAMTS2, DDX27, SDHAF3,
SLC47A2, STARD13, RGS3, CLDN10, LOC100129027, ZNFX1, SH3KBP1, CDKAL1, COX20, SIL1, GREM2, MEP1B, NRXN1, LARS1, ADGRD2, SLC38A10, PPFIBP1, PES1, RNASET2, VPS13A, DTHD1, SLC35A5, FER1L6, CTIF, AKAP1,
RNF144B, RRP1, LMO3, GOT1, DAPK1, SPP2, SUPV3L1, TNR, TSHR, PSMD14, TAB2, EFHC1, FAM107B, DPYD, KDM3B, MAPKAP1, TPRG1, EDNRB, KYAT3, CDC42BPB, PLD1, ERMAP, SHOC1, CCDC25, SMIM21,
DIS3L2, TF, CNGA3, ATP4B, ISM1, ZCCHC2, CPED1, FAM81A, KDM1B, POLR1HASP, CNTN3, SLC38A1, NUBPL, TWF1, SSPOP, OR4K13, TRPV2, DOK6, RPRD1B, AKAP13, HPGDS, LARS2, JAZF1-AS1, OLA1, GALNT10,
PTGIS, CARTPT, BBS7, PDGFB, TTLL9, MEST, CPXM2, LRRC4C, ZNF37A, RASD2, OR52E2, KDR, RAB3C, PLSCR4, PKNOX2, CERCAM, NR3C2, PAX5, NTRK2, EEPD1, FAM171A1, SYT2, LTBP2, TMEM156, QKI,
LOC100506082, SAMD5, SLC22A15, SERINC5, B3GAT2, MEGF6, EXO1, OVCH1, SCLY, MAOB, SULF2, XRCC4, FFAR4, INTS9, WDR11, MALRD1, DDX4, CXCR1, PHACTR2, HPN, LOC100506457, PIAS1, KDM4B, TNFRSF10D, PREPL,
UNC13A, VAMP4, ZNF638, CD93, GALNT18, PRKCZ, ACAD10, LCP1, MSRB3, ROBO1, LOC100505938, PDZRN4, LOC100506985, ADGRG5, SPATA17, ZC3H12C, ZC3H12D, WASHC4, CWC27, AKAP3, FAM124A, MND1, NT5C1A, FLJ32955, ARMH4,
ZFHX2, LOC284837, TNC, RIN2, TMEM267, QPCT, SMAD5-AS1, NEIL3, GUCA1C, RAB38, CRPPA, CFAP69, MDGA1, SMG1, VWC2, PLXDC2, AOAH, TPM3, SPOCK1, FAM178B, HECW1, GLCCI1, FOXK1, HK2, FLRT2,
SGMS1, PINX1, TRIM8, GABRB2, CA10, PRDM5, SHISAL2B, TMEFF2, DVL2, MIR99AHG, SESN3, ATG3, TRPC5, QPCTL, JADE2, PLA2G4A, RBSN, PRDM11, AFM, INPP4B, SYT9, PHF1, MCPH1, EHD2, EPYC,
FARP1, CFTR, PDRG1, SLC4A11, MTMR4, PPP1R21, FLJ21408, SREK1IP1, MYLK, EIF4G2, GOT2, LINC00583, LOC388210, HSF5, IQGAP2, TPRG1L, FMN1, NKAIN3, ULK4, HMCN1, BMS1, LOC100506532, ZNF365, CTU2, PXDNL,
AMIGO2, CALCR, RCAN3, REST, KCNK10, SGIP1, CHFR, SIM2, SOHLH2, RNLS, BSN, IL17B, GATA4, SYNGAP1, BFSP1, ZC3HAV1, TAOK2, HPS1, VEPH1, VWA5B1, NXN, GBP4, RLIG1, ZNF804B, MYOM1,
SIPA1L1, NLRP8, AKAP6, FAM171B, CCDC102B, SNHG29, KIFC1, L3MBTL4, TTC8, PAIP2B, RSPO4, RNF7, ZNF749, CPEB2, PLD5, LOC440040, LINC01559, SCAF4, ADGRB3, CPN1, PRPF40A, FPR3, SSTR2, RNF152, ARFGAP2,
THY1, LRRN2, LINC00473, PLCH1, CHRNB3, PTPRB, PHLDB2, ELAC2, KLHL41, FCER2, HEATR1, GNPTAB, TACC3, SLBP, HNRNPM, PNPLA1, CAGE1, SPATA6, ABCC1, AKAIN1, DNM1, BBS5, CDIN1, TMEM117, MIR9-2HG,
FPGT-TNNI3K, NBEA, CRADD, FGD5, MEX3A, ATP2B1, ODAM, PDGFRL, BCAT1, LOC284009, TMEM129, UNC13B, ALB, MAML3, CHRM5, BOD1L1, LINC00299, KCNK1, BICD1, CHPT1, NRG1, FLJ45872, HMGCLL1, MGLL, EML5,
PCSK5, DOC2A, LOC440600, MANBA, TTC12, ITPA, FMOD, METTL16, ACADL, NCSTN, INKA2, ACOXL, GRM3, ATXN7L1, LINC01554, CSN3, PRDM14, GATA3, PLPP1, AMMECR1L, NPFFR1, SAMD12-AS1, SUMF1, ZBED5, ZNF440,
LOC100288336, LZTS2, CD34, LOC100506289, ASAP1, NR2C2, TMOD4, NPHP4, COL6A6, RAC1, RAB11FIP4, ASNS, BZW1, ESR2, DYNC1I2, PHLDB3, PRIMA1, TTC9, NXPH2, SEPTIN4, GABRA5, IGF2R, PSG9, DENND5A, FAT2,
HOXA3, SLC44A5, ACTN1, SCOC, HLA-F-AS1, RAP1GAP, GAD2, RAF1, HTRA1, POU1F1, RORC, LOC100506188, GNAI1, SPATA16, RALGPS2, ITPR3, F13A1, TSHZ3, CSTPP1, KCNN1, INCENP, C2orf69, C9orf153, CLSTN2, SLC7A9,
MECOM, THSD4, NEK10, TMEM41B, DNAH6, FSIP1, TRPV1, RFWD3, FBXO38, TRDMT1, PPM1E, DSP, PRKG2, CHMP2B, PAX7, NETO1, COQ8A, SLC6A7, CNBD1, MDN1, PHF10, LOC100288798, ZDHHC21, KIAA0408, COX6B1,
ZBTB16, PTPN14, MAP10, CCL15, CACNG1, GALNT16, LOC284080, EYS, LINC00525, CGA, MCF2L2, LOC100128993, JAK1, MYO18A, INO80E, SELE, STK36, DOCK9, CDC42BPA, GRIN2B, EIF2B1, NUP98, TCF15, CNIH1, KITLG,
MPPED2, TBC1D32, ECHDC1, SLC16A4, ZSCAN32, ARHGAP26, QTGAL, ZNF488, NCMAP, BRSK2, RLBP1, TENT4A, SLC25A12, TSC22D1, LUZP2, TEX14, LOC100630923, ACOT6, BDH1, HLCS, CAND1, MAP9, THSD7B, EMID1, ARG1,
MYO9B, MNDA, SPATS2L, RFC3, TNNT3, SCIN, SNAP25, TNIK, TMEM219, LOC100506159, GMPS, CTTNBP2, PRKRIP1, ZBTB9, GAS2, SPART, TMEM135, CASC15, EBAG9, ANKRD28, NUGGC, CEP290, SLC37A2, HINT1, FGGY,
FANCI, FIRRM, KCTD16, COA6, BMP6, UBE2QL1, KCNS3, ATP2C2, LRMDA, SUMO4, SCYL3, BCL6, ACACB, RAD51C, DOCK5, RNF146, STK24, TAF1L, ANTXRL, SLC66A1, TRIM40, STEAP4, LRRC75A, SLC25A36, RHBDD1,
RPSAP52, IL4R, TSHZ2, SUSD1, PLAGL1, MED23, LASP1, CCDC180, KNG1, SHC3, ADAM29, ALDH1L2, CPLX2, HYLS1, SOX5, CPPED1, PTGFRN, USP24, EPHB2, ZNRF1, NSUN7, DKK2, CAP2, TMEM26, ARHGAP8,
LOC286370, EDA, RDX, KAT6B, GFRAL, KCNJ3, MAPRE1, KANK4, TAFA1, LOC100506860, CCN4, PRDM16, SFSWAP, TRIM10, IRF8, CLASP1, FAM194C, ORAI2, C1orf87, SLC5A7, PITRM1, FABP12, KBTBD8, NFX1, CNNM1,
RASSF2, KATNAL1, PLEKHA1, LAMA4, DNASE1, STK39, TPCN2, TRIM66, APAF1, RAPGEF1, KIAA1549, STARD9, LHFPL5, ZNF516, GLI3, HRH1, TYW5, CDS1, HEBP2, SLC22A8, TLR6, SLC29A4, LIMD1, TNK1, TRIM6,
TNS2, MAP4K5, ASIC1, SLC19A4P, CAV2, CENPU, CYP2C18, RSPO2, PKHD1, ITGB1, SPNS3, SART3, POU6F1, ANKRD44, MYLK3, CAPS2, FAM241A, FARSB, IGFL2, SOD2, EXT2, ABLIM2, KLRF2, DDX20, LOC441666,
SLC22A3, A1CF, DDB2, IL1RAP, TDP2, LMNA, CDCA8, CTXN3, DDAH1, SGCD, ME2, LOC100133286, LINC02817, MEP1A, OSBPL6, ATL1, ZNF354B, TTC27, SHANK2, CISD2, MYH15, PTPN3, FIGNL2, NPAS2, RNF25,
GDAP2, ZHX2, MTMR14, SLC9B2, HGF, HERC4, EPS15L1, CD86, RDH10, EXOC2, TGFBR3, PAMR1, ITGA8, RMST, PLIN4, AK5, NCK2, REC114, MTREX, PLEKHA5, SELL, AHCTF1, GNG7, CNTNAP4, ME1,
MS4A15, CLUL1, USP2, FOLH1, LINC00593, FOXP2, WDR27, UTP20, ITGA6, PACSIN3, SPOCK3, CCL28, PLOD2, TTLL11, CHRM3, MICU1, INSC, ARF1, HELT, SH3PXD2B, CYP1B1-AS1, GTF2H3, TRAP1, CDHR1, CSMD2,
FRMD5, LVRN, ABCA13, LOC285627, SLCO3A1, FHDC1, SGCG, GPR156, ANKRD26P1, CEMIP, TUBA8, TTC29, LOC285692, HMGN4, ABCB1, E2F3, THEMIS, OSER1, TTC41P, PCARE, OXR1, IL38, CLIC5, SYT6, ADD2,
PREP, MIR3667HG, GRIA3, THSD7A, BBOX1, LOC283693, TRIM15, CYP2C19, DYNC2H1, UBE2D3, TAFA4, NFATC1, UMODL1, TIMM17A, GPC5, PSG11, LHFPL6, MVB12B, BORCS5, IL36B, ZFP2, TRMT9B, ARHGAP12, CAV1, EMP1,
CARMIL1, MACROH2A2, PLCD4, NTN4, TNFAIP6, C2CD5, LAPTM4B, TRIM35, USP37, CNOT9, DDRGK1, ZNF142, DEFB131A, IFT140, ADGRB1, LOC441204, AP3S2, KIAA0825, ARSB, DAAM1, PLPPR5, CTCFL, FBXW7, C16orf96, STXBP6,
DCHS1, COL4A4, SP110, TP53RK, SRPK1, LEKR1, FBL, SV2C, FBXO25, MYH8, DOCK4, SEMA4D, DELEC1, SCGB2B3P, ZNF815P, BICDL1, TTC32, LOC100128714, DOCK8, SYNE2, JHY, MAP3K5, SYCP1, UPK1A, DAG1,
CHRM2, MYH13, PAG1, TNFRSF11B, ZNF385C, LOC284395, GBP2, MYLK-AS1, GBP7, HSD17B12, DEPTOR, KCNQ1, UBOX5, HOXA4, MAPKAPK2, EBF3, GABRB3, PARVA, CGRRF1, TBC1D4, PBK, CADPS2, ZFR2, LRP5L, BTBD9,
OPRK1, PLXNA4, SPTLC2, PSG4, DMRT3, XCL1, LOXHD1, PTH, MAP3K20-AS1, PGBD1, HNRNPA1L2, VIL1, CCNI, HJURP, AQP9, VIP, PEBP4, BLTP3A, ABHD10, ETNK2, ITGAV, SLC29A3, TTC6, SNRPA1, PALM2AKAP2,
RARRES1, SERPINE2, PHLDB1, HELZ, DOCK3, STK40, SNX10, AAK1, CCDC80, KCNB1, HAT1, APOBEC2, ADCY2, HAUS1, CRABP1, RIMS2, SEPTIN7P9, IQGAP3, GARIN1B, DYRK1B, EXTL1, MEPE, S1PR2, RAB35, SRI,
SLCO5A1, SGPP1, IL36RN, LPA, OCA2, KIAA0319, FAM180A, ERCC6L2-AS1, OC90, PER3, SCP2, STYK1, SLC9B1, NFYA, HELB, APH1B, CHD6, XXYLT1, LRRC66, TAFA2, FKBP4, ST6GAL2, PRKD3, DPF2, ZSCAN31,
CPNE8, TXNRD2, TNFRSF10B, PLCZ1, LOC100128276, LDB2, APBA1, MED12L, HAX1, RAD18, AKAP7, SLC2A13, TBC1D3P5, ADAMTS12, CR2, ALDH1L1, FTCDNL1, LINGO2, RBM15, KANSL1L, URGCP, DPYSL2, RNF13, ASZ1, GARIN5B,
CYTH4, LSMEM1, NCOR2, MAP1LC3B, NCOA7, ALPK1, HSDL2, SOAT1, ELMO1, PLEKHH2, BANK1, FAAH, PHYH, TRAPPC10, SLC23A2, SYNJ1, SLC8A1, MEAK7, MTSS1, PRKCB, GRXCR1, CFAP263, FLJ33581, C5, RNF123,
TFEB, MLF1, ADAMTS5, PRDM2, LMBRD1, FAT3, P2RY14, PTCHD4, MYRFL, LAMB1, LOC646813, MYPN, LOC339862, SMAP1, TANC1, TRIM63, GCK, TMPRSS2, GZF1, LINC01550, MINDY4, MTCL1, LIMA1, AFF3, TAF2,
PIP4K2A, CTAGE1, PCYOX1L, ART1, CECR2, SCTR, MTHFSD, NCAM1, PROKR2, TAGLN3, ARHGAP28, OSBPL3, ZIK1, EHMT1, ZNF841, MTHFD1L, SGSH, SNED1, SPAG1, TTLL7, POLR2B, MXI1, LOC286359, SYCP3, ATG7,
MAP3K9, UBE2Z, CHN2, CMSS1, PKD1L3, NELL2, FOXL2, PPP1R12A, UTRN, ELFN2, TNNI3K, TRIM41, GLP2R, LOC256374, CPNE4, ANO7, LRFN2, RIOK1, HERC5, FREM1, FSHR, ARHGEF28, CXCL8, RAP1GAP2, MAPK8IP3,
DAPP1, CIZ1, ZNF550, RCBTB1, SQOR, KCNQ5, PTPRJ, KRTAP22-1, LRP4, FLNB, CELF2, PMS1, NCEH1, GABBR2, LCTL, TCHP, CREB5, CD55, SLC30A1, ANGPTL1, GBP1, LRRC3B, TCF12, ANXA13, NRIP2,
SNF8, C6orf118, PDE8B, LOC254896, POLG, RNF43, LOC100506869, SMCHD1, RHBDL2, BMPR1A, BRI3BP, P2RY12, ADGRF5, CLEC2A, DOP1B, HMGXB4, ROR2, EXOSC7, SLC9A1, BAZ2B, STAB2, CSNK1E, YKT6, ATE1, TEK,
ATRN, GPR87, MAN2A1, CCDC8, ALOX12B, GIPC1, ELF5, HLTF, TMEM167A, MALT1, CDX1, CYP4F2, OSTF1, DCAF17, ZNF37BP, KERA, IQCH, NAT10, FSD2, PTPN6, OIT3, MYO7B, DOCK1, FSTL1, IGF1R,
GYG1, NFATC2, JAKMIP1, ME3, BASP1, FAM162B, OTUD3, STARD4, TCTA, LINC01630, MIGA1, DEDD, MYT1L, NCOA1, NEK11, TULP4, MMP9, C2CD2, ARMC9, PIK3CB, ZNF304, ARL1, DOCK10, CPNE3, IBTK,
FBN1, SSR1, ELSPBP1, IGFBP7, RHBDF2, NCKAP1L, MYH4, DPYS, METTL24, CSMD3, MCM9, LOC100131635, ZNF778, DHX29, AMTN
